# CREB1 Phosphorylation Thru Activation Of Adenylate Cyclase R-HSA-442720

Organism: Homo sapiens
Source: Enrichr library Reactome 2022
Set type: genes taking part in a curated pathway
Resource: https://reactome.org/download-data

Genes (12):
- ADCY1 (adenylate cyclase 1)
- ADCY8 (adenylate cyclase 8)
- CALM1 (calmodulin 1)
- CREB1 (cAMP responsive element binding protein 1)
- PRKACB (protein kinase cAMP-activated catalytic subunit beta)
- PRKACG (protein kinase cAMP-activated catalytic subunit gamma)
- PRKAR1A (protein kinase cAMP-dependent type I regulatory subunit alpha)
- PRKAR1B (protein kinase cAMP-dependent type I regulatory subunit beta)
- PRKAR2A (protein kinase cAMP-dependent type II regulatory subunit alpha)
- PRKAR2B (protein kinase cAMP-dependent type II regulatory subunit beta)
- PRKCA (protein kinase C alpha)
- PRKX (protein kinase cAMP-dependent X-linked catalytic subunit)
